Organism: Homo sapiens
Source: TFLink, small-scale evidence (part 3 of 3)

Targets, continued:
- GLI2: chromatin immunoprecipitation assay, inferred by curator [GTRD, TRRUST]; PMID 18813803, 29087512, 27924024
- CAV1: chromatin immunoprecipitation assay, inferred by curator [DoRothEA, GTRD, ReMap, TFactS_via_DoRothea, TRED, TRRUST]; PMID 29126285, 31340985, 18431400, 22761861, 27924024, 10684646 and 2 more
- DGKA: chromatin immunoprecipitation assay, inferred by curator [GTRD, ReMap, TRED]; PMID 29126285, 27924024, 17202159
- COL18A1: chromatin immunoprecipitation assay, inferred by curator [DoRothEA, GTRD, ReMap]; PMID 18431400, 31340985, 29126285, 27924024
- BIRC6: chromatin immunoprecipitation assay, inferred by curator [GTRD, ReMap, TRED]; PMID 29126285, 27924024, 17202159
- NOS3: chromatin immunoprecipitation assay, inferred by curator [GTRD, TRED]; PMID 27924024, 17202159
- GBA1: chromatin immunoprecipitation assay, inferred by curator [GTRD, TRRUST]; PMID 8642300, 29087512, 27924024
- IL6: chromatin immunoprecipitation assay, inferred by curator [GTRD, TRED]; PMID 27924024, 17202159
- DDR1: chromatin immunoprecipitation assay, inferred by curator [DoRothEA, GTRD]; PMID 18431400, 31340985, 27924024
- S100A8: chromatin immunoprecipitation assay, inferred by curator [GTRD, ReMap, TRED]; PMID 29126285, 27924024, 17202159
- FRAS1: chromatin immunoprecipitation assay, inferred by curator [GTRD, IntAct_via_DoRothEA, ReMap]; PMID 29126285, 20227041, 27924024, 24234451
- EI24: chromatin immunoprecipitation assay, inferred by curator [GTRD, ReMap, TRED]; PMID 29126285, 27924024, 17202159
- PTHLH (parathyroid hormone like hormone): chromatin immunoprecipitation assay, inferred by curator [GTRD, TRED]; PMID 27924024, 17202159
- CTSD: chromatin immunoprecipitation assay, inferred by curator [DoRothEA, GTRD, TRED, TRRUST]; PMID 10029407, 18431400, 31340985, 27924024, 17202159, 29087512
- CASP8: chromatin immunoprecipitation assay, inferred by curator [GTRD, ReMap, TRED]; PMID 29126285, 27924024, 17202159
- BIRC5: chromatin immunoprecipitation assay, inferred by curator [GTRD, HTRI, ReMap, TRED, TRRUST]; PMID 29126285, 17124180, 19067706, 17699779, 27924024, 17202159 and 2 more
- STAT1: chromatin immunoprecipitation assay, inferred by curator [GTRD, ReMap, TRED, TRRUST]; PMID 29126285, 12364590, 29087512, 27924024, 17202159, 14602726
- FLT1: chromatin immunoprecipitation assay, inferred by curator [GTRD, ReMap, TRRUST]; PMID 29126285, 1724219, 16432214, 27924024, 29087512
- TYMS: chromatin immunoprecipitation assay, inferred by curator [GTRD, ORegAnno, PAZAR, ReMap, TRED, TRRUST]; PMID 29126285, 26578589, 18971253, 27924024, 17202159, 29087512 and 1 more
- GPNMB: chromatin immunoprecipitation assay, electrophoretic mobility shift assay, inferred by curator [GTRD, HTRI, ReMap, TRRUST]; PMID 29126285, 15684612, 27924024, 29087512, 22900683
- CASP1: chromatin immunoprecipitation assay, electrophoretic mobility shift assay, inferred by curator [DoRothEA, GTRD, HTRI, IntAct_via_DoRothEA, ReMap, TFactS_via_DoRothea, TRED, TRRUST]; PMID 11278253, 29126285, 24234451, 31340985, 18431400, 22761861 and 4 more
- CFLAR: chromatin immunoprecipitation assay, inferred by curator [GTRD, ReMap, TRED]; PMID 29126285, 27924024, 17202159
- PLAGL1: chromatin immunoprecipitation assay, inferred by curator [DoRothEA, GTRD, TRRUST]; PMID 31340985, 18431400, 11896574, 27924024, 29087512
- PTPA: chromatin immunoprecipitation assay, inferred by curator [GTRD, ReMap, TFactS_via_DoRothea, TRED, TRRUST]; PMID 29126285, 10787423, 22761861, 27924024, 17202159, 29087512
- LITAF: chromatin immunoprecipitation assay, inferred by curator [GTRD, ORegAnno, PAZAR, ReMap, TFactS_via_DoRothea, TRED]; PMID 10321740, 29126285, 26578589, 22761861, 18971253, 27924024 and 1 more
- E2F1: chromatin immunoprecipitation assay, inferred by curator [GTRD, TRED, TRRUST]; PMID 15706352, 8557038, 27924024, 17202159, 29087512, 12675512 and 1 more
- TCF7L2: chromatin immunoprecipitation assay, inferred by curator [GTRD, ORegAnno, PAZAR, TRRUST]; PMID 26578589, 14990988, 18971253, 27924024, 29087512
- PIDD1: chromatin immunoprecipitation assay, inferred by curator [DoRothEA, GTRD, ORegAnno, PAZAR, ReMap]; PMID 29126285, 18431400, 31340985, 26578589, 18971253, 27924024
- MIF: chromatin immunoprecipitation assay, inferred by curator [GTRD, TRED]; PMID 27924024, 17202159
- BCL3: chromatin immunoprecipitation assay, inferred by curator [GTRD, ReMap, TFactS_via_DoRothea, TRED, TRRUST]; PMID 29126285, 12808109, 22761861, 27924024, 17202159, 29087512
- CDK4: chromatin immunoprecipitation assay, inferred by curator [GTRD, ReMap, TRRUST]; PMID 27924024, 29087512, 29126285, 17530187
- PLK2: chromatin immunoprecipitation assay, inferred by curator [DoRothEA, GTRD, ORegAnno, PAZAR, ReMap, TRED]; PMID 29126285, 18431400, 31340985, 26578589, 18971253, 27924024 and 1 more
- CX3CL1: chromatin immunoprecipitation assay, inferred by curator [DoRothEA, GTRD, TRED]; PMID 18431400, 31340985, 17202159, 27924024
- BTG2: chromatin immunoprecipitation assay, inferred by curator [DoRothEA, GTRD, ORegAnno, PAZAR, ReMap, TRED, TRRUST]; PMID 29126285, 18431400, 31340985, 26578589, 18971253, 27924024 and 3 more
- ALOX5: chromatin immunoprecipitation assay, inferred by curator [GTRD, ORegAnno, PAZAR, TRRUST]; PMID 17018618, 26578589, 18971253, 27924024, 29087512
- CCNE1: chromatin immunoprecipitation assay, inferred by curator [GTRD, TRED]; PMID 27924024, 17202159
- RRM2B: chromatin immunoprecipitation assay, inferred by curator [DoRothEA, GTRD, IntAct_via_DoRothEA, KEGG_via_DoRothEA, ORegAnno, PAZAR, ReMap, TFactS_via_DoRothea, TRED, TRRUST]; PMID 10716435, 17719542, 29126285, 24234451, 27899662, 18431400 and 9 more
- TGFA: chromatin immunoprecipitation assay, inferred by curator [DoRothEA, GTRD, ORegAnno, PAZAR, ReMap, TFactS_via_DoRothea, TRED]; PMID 29126285, 31340985, 18431400, 26578589, 7651386, 22761861 and 3 more
- CEBPA: chromatin immunoprecipitation assay, inferred by curator [GTRD, ReMap, TRED]; PMID 29126285, 27924024, 17202159
- SH2D1A: chromatin immunoprecipitation assay, inferred by curator [DoRothEA, GTRD]; PMID 18431400, 31340985, 27924024
- SLC19A1: chromatin immunoprecipitation assay, inferred by curator [GTRD, ReMap, TRED]; PMID 29126285, 27924024, 17202159
- GDF15: chromatin immunoprecipitation assay, electrophoretic mobility shift assay, inferred by curator [DoRothEA, GTRD, HTRI, ORegAnno, PAZAR, ReMap, TRED, TRRUST]; PMID 29126285, 18431400, 31340985, 10777512, 26578589, 18971253 and 5 more
- ARHGEF7: chromatin immunoprecipitation assay, inferred by curator [GTRD, ORegAnno]; PMID 15843459, 27924024, 26578589
- TP53I3: chromatin immunoprecipitation assay, inferred by curator [DoRothEA, GTRD, IntAct_via_DoRothEA, KEGG_via_DoRothEA, TRED, TRRUST]; PMID 12851404, 17719542, 24234451, 27899662, 18431400, 31340985 and 6 more
- PCDHA7: inferred by curator [IntAct_via_DoRothEA]; PMID 20227041, 24234451
- APCS: chromatin immunoprecipitation assay, inferred by curator [GTRD, TFactS_via_DoRothea, TRED, TRRUST]; PMID 15378026, 22761861, 27924024, 17202159, 29087512
- RAD51B: chromatin immunoprecipitation assay, inferred by curator [GTRD, ORegAnno, PAZAR, TRED, TRRUST]; PMID 26578589, 9878257, 18971253, 27924024, 17202159, 29087512
- TBXAS1: chromatin immunoprecipitation assay, inferred by curator [GTRD, ReMap, TFactS_via_DoRothea, TRED, TRRUST]; PMID 29126285, 14586398, 22761861, 27924024, 17202159, 29087512
- ETS1: chromatin immunoprecipitation assay, inferred by curator [GTRD, TRED]; PMID 27924024, 17202159
- GHR: chromatin immunoprecipitation assay, inferred by curator [GTRD, IntAct_via_DoRothEA, ORegAnno, PAZAR, ReMap]; PMID 29126285, 24234451, 20227041, 26578589, 18971253, 27924024
- CASP7 (caspase 7): chromatin immunoprecipitation assay, inferred by curator [GTRD, ReMap, TFactS_via_DoRothea]; PMID 22761861, 16918502, 29126285, 27924024
- CDKN1B: chromatin immunoprecipitation assay, inferred by curator [GTRD, KEGG_via_DoRothEA, TRRUST]; PMID 27924024, 29087512, 15988033, 27899662
- CLK1: chromatin immunoprecipitation assay, inferred by curator [GTRD, ReMap, TRED]; PMID 29126285, 27924024, 17202159
- PTPN13: chromatin immunoprecipitation assay, inferred by curator [GTRD, ReMap, TRED, TRRUST]; PMID 29126285, 11696979, 27924024, 17202159, 29087512
- FBLN1: chromatin immunoprecipitation assay, inferred by curator [GTRD, ORegAnno, PAZAR, TRED]; PMID 17202159, 18971253, 27924024, 26578589
- ECRG4: chromatin immunoprecipitation assay, inferred by curator [GTRD, IntAct_via_DoRothEA]; PMID 20227041, 27924024, 24234451
- IL1B: chromatin immunoprecipitation assay, inferred by curator [GTRD, ORegAnno, PAZAR, TRED]; PMID 17202159, 18971253, 27924024, 26578589
- BTG1: chromatin immunoprecipitation assay, inferred by curator [GTRD, ORegAnno, PAZAR, ReMap, TRED]; PMID 29126285, 26578589, 18971253, 27924024, 17202159
- TNFSF10: chromatin immunoprecipitation assay, inferred by curator [GTRD, TRED]; PMID 27924024, 17202159
- RHOA: chromatin immunoprecipitation assay, inferred by curator [GTRD, ORegAnno, PAZAR, TRED]; PMID 17202159, 18971253, 27924024, 26578589
- TRIM22: chromatin immunoprecipitation assay, inferred by curator [DoRothEA, GTRD, ORegAnno, PAZAR, ReMap, TRED, TRRUST]; PMID 29126285, 18431400, 31340985, 26578589, 18971253, 27924024 and 3 more
- TAF9: chromatin immunoprecipitation assay, inferred by curator [GTRD, TRED]; PMID 27924024, 17202159
- CPSF6: chromatin immunoprecipitation assay, inferred by curator [GTRD, IntAct_via_DoRothEA]; PMID 21741598, 27924024, 24234451
- RNF144B: chromatin immunoprecipitation assay, inferred by curator [DoRothEA, GTRD, ReMap]; PMID 18431400, 31340985, 29126285, 27924024
- DUSP1: chromatin immunoprecipitation assay, electrophoretic mobility shift assay, inferred by curator [DoRothEA, GTRD, HTRI, ReMap, TFactS_via_DoRothea, TRED, TRRUST]; PMID 15611668, 29126285, 18431400, 31340985, 12890671, 22761861 and 4 more
- NINJ1: chromatin immunoprecipitation assay, inferred by curator [GTRD, ORegAnno, PAZAR, ReMap, TRED]; PMID 29126285, 26578589, 18971253, 27924024, 17202159
- LRIG1 (leucine rich repeats and immunoglobulin like domains 1): chromatin immunoprecipitation assay, inferred by curator [GTRD, TRED]; PMID 27924024, 17202159
- BBC3: chromatin immunoprecipitation assay, inferred by curator [DoRothEA, GTRD, HTRI, IntAct_via_DoRothEA, KEGG_via_DoRothEA, ORegAnno, PAZAR, ReMap, TFactS_via_DoRothea, TRED, TRRUST]; PMID 11572983, 29126285, 27899662, 31340985, 27924024, 17202159 and 14 more
- CHGA: chromatin immunoprecipitation assay, inferred by curator [GTRD, TRED]; PMID 27924024, 17202159
- CHEK1 (checkpoint kinase 1): chromatin immunoprecipitation assay, inferred by curator [GTRD, TFactS_via_DoRothea, TRED, TRRUST]; PMID 11152453, 22761861, 27924024, 15016801, 17202159, 29087512
- NKX3-1 (NK3 homeobox 1): chromatin immunoprecipitation assay, inferred by curator [GTRD, TRRUST]; PMID 17202838, 29087512, 27924024
- PTK2B: chromatin immunoprecipitation assay, inferred by curator [GTRD, ReMap, TRED]; PMID 29126285, 27924024, 17202159
- LGALS3: chromatin immunoprecipitation assay, inferred by curator [GTRD, TRED]; PMID 27924024, 17202159
- RELA: chromatin immunoprecipitation assay, inferred by curator [GTRD, ReMap, TRED, TRRUST]; PMID 10580151, 29126285, 11032029, 9528861, 10575010, 10348347 and 6 more
- CASP10: chromatin immunoprecipitation assay, inferred by curator [DoRothEA, GTRD, HTRI]; PMID 18431400, 31340985, 14688482, 27924024, 22900683
- TLR8 (toll like receptor 8): inferred by curator [ORegAnno]; PMID 15843459, 26578589
- BCL6: chromatin immunoprecipitation assay, inferred by curator [DoRothEA, GTRD, ReMap]; PMID 18431400, 31340985, 29126285, 27924024
- PIMREG: chromatin immunoprecipitation assay, inferred by curator [GTRD, IntAct_via_DoRothEA, ReMap]; PMID 21741598, 29126285, 27924024, 24234451
- CDC25C: chromatin immunoprecipitation assay, inferred by curator [GTRD, HTRI, ORegAnno, PAZAR, ReMap, TRED]; PMID 29126285, 26578589, 18971253, 27924024, 17202159, 19861536 and 1 more
- VIPR2: inferred by curator [IntAct_via_DoRothEA]; PMID 20227041, 24234451
- PRC1: chromatin immunoprecipitation assay, inferred by curator [GTRD, TRRUST]; PMID 12889596, 29087512, 27924024
- AIFM2: chromatin immunoprecipitation assay, inferred by curator [DoRothEA, GTRD, HTRI, ReMap, TFactS_via_DoRothea, TRED, TRRUST]; PMID 15273740, 29126285, 12135761, 18431400, 31340985, 22761861 and 4 more
- PMS2: chromatin immunoprecipitation assay, inferred by curator [DoRothEA, GTRD, ReMap]; PMID 18431400, 31340985, 29126285, 27924024
- IL4 (interleukin 4): inferred by curator [TRED]; PMID 17202159
- CASP3: chromatin immunoprecipitation assay, inferred by curator [GTRD, TRED, TRRUST]; PMID 17202159, 21859835, 29087512, 27924024
- E2F7: chromatin immunoprecipitation assay, inferred by curator [GTRD, ORegAnno, PAZAR, ReMap, TRRUST]; PMID 22802528, 29126285, 26578589, 18971253, 27924024, 29087512
- REXO2: chromatin immunoprecipitation assay, inferred by curator [GTRD, ReMap, TRED, TRRUST]; PMID 29126285, 27924024, 10101800, 17202159, 29087512
- ID2: chromatin immunoprecipitation assay, inferred by curator [GTRD, ReMap, TRRUST]; PMID 16557594, 29087512, 29126285, 27924024
- TIMP3 (TIMP metallopeptidase inhibitor 3): chromatin immunoprecipitation assay, inferred by curator [GTRD, TRED]; PMID 27924024, 17202159
- S100A9: chromatin immunoprecipitation assay, inferred by curator [GTRD, TRED]; PMID 27924024, 17202159
- GSTP1: DNase I footprinting, chromatin immunoprecipitation assay, electrophoretic mobility shift assay, inferred by curator [GTRD, HTRI, ReMap, TRRUST]; PMID 29126285, 18505928, 27924024, 29087512, 22900683
- DGKD: chromatin immunoprecipitation assay, inferred by curator [GTRD, ReMap, TRED]; PMID 29126285, 27924024, 17202159
- IL11: chromatin immunoprecipitation assay, inferred by curator [GTRD, ReMap, TRED]; PMID 29126285, 27924024, 17202159
- S100B: chromatin immunoprecipitation assay, inferred by curator [GTRD, TFactS_via_DoRothea, TRED, TRRUST]; PMID 15178678, 22761861, 27924024, 17202159, 29087512
- BUB1: chromatin immunoprecipitation assay, inferred by curator [GTRD, IntAct_via_DoRothEA, ReMap]; PMID 21741598, 29126285, 27924024, 24234451
- AFP: chromatin immunoprecipitation assay, inferred by curator [GTRD, TRED, TRRUST]; PMID 17202159, 14522900, 29087512, 27924024
- BGLAP (bone gamma-carboxyglutamate protein): chromatin immunoprecipitation assay, inferred by curator [GTRD, TRRUST]; PMID 27924024, 29087512, 21964930
- PTPRA: chromatin immunoprecipitation assay, inferred by curator [GTRD, ReMap, TRRUST]; PMID 27924024, 29087512, 29126285, 10787423
- ECE2: chromatin immunoprecipitation assay, inferred by curator [GTRD, IntAct_via_DoRothEA]; PMID 20227041, 27924024, 24234451
- PTGS1: chromatin immunoprecipitation assay, inferred by curator [GTRD, TRED]; PMID 27924024, 17202159
- ATF3: chromatin immunoprecipitation assay, electrophoretic mobility shift assay, inferred by curator [DoRothEA, FANTOM4_via_DoRothEA, GTRD, HTRI, ORegAnno, PAZAR, ReMap, TRED, TRRUST]; PMID 29126285, 12372430, 17108111, 18431400, 31340985, 22991139 and 7 more
- ACTR10: chromatin immunoprecipitation assay, inferred by curator [GTRD, IntAct_via_DoRothEA, ReMap]; PMID 29126285, 20227041, 27924024, 24234451
- PIAS3: chromatin immunoprecipitation assay, inferred by curator [GTRD, TRED, TRRUST]; PMID 11877452, 17202159, 29087512, 27924024
- CDC14A: chromatin immunoprecipitation assay, inferred by curator [GTRD, TRED]; PMID 27924024, 17202159
- NDRG1: chromatin immunoprecipitation assay, inferred by curator [DoRothEA, GTRD, ReMap, TRED]; PMID 29126285, 18431400, 31340985, 27924024, 17202159
- HTT: chromatin immunoprecipitation assay, inferred by curator [DoRothEA, GTRD, ORegAnno, PAZAR, ReMap, TRED]; PMID 29126285, 18431400, 31340985, 26578589, 18971253, 27924024 and 1 more
- MET: chromatin immunoprecipitation assay, inferred by curator [DoRothEA, GTRD, ReMap, TRRUST]; PMID 29126285, 18431400, 31340985, 27924024, 29087512, 21831840
- SIVA1: chromatin immunoprecipitation assay, inferred by curator [GTRD, ReMap, TFactS_via_DoRothea, TRED, TRRUST]; PMID 29126285, 15105421, 22761861, 27924024, 17202159, 29087512
- ESR1: chromatin immunoprecipitation assay, inferred by curator [GTRD, ORegAnno, PAZAR, TRED, TRRUST]; PMID 21655924, 26578589, 18971253, 27924024, 17681750, 17202159 and 2 more
- DGKG: chromatin immunoprecipitation assay, inferred by curator [GTRD, TRED]; PMID 27924024, 17202159
- DUSP12: chromatin immunoprecipitation assay, inferred by curator [GTRD, ReMap, TRED]; PMID 29126285, 27924024, 17202159
- TGFB1: chromatin immunoprecipitation assay, inferred by curator [GTRD, IntAct_via_DoRothEA, ReMap, TRED]; PMID 29126285, 24234451, 20227041, 27924024, 17202159
- HSPA1B (heat shock protein family A (Hsp70) member 1B): chromatin immunoprecipitation assay, inferred by curator [GTRD, TRED]; PMID 27924024, 17202159
- FBLN2: chromatin immunoprecipitation assay, inferred by curator [GTRD, ORegAnno, PAZAR, TRED]; PMID 17202159, 18971253, 27924024, 26578589
- MIS18A: chromatin immunoprecipitation assay, inferred by curator [GTRD, IntAct_via_DoRothEA, ReMap]; PMID 21741598, 29126285, 27924024, 24234451
- BRCA2: chromatin immunoprecipitation assay, inferred by curator [GTRD, ReMap, TRED, TRRUST]; PMID 29126285, 18765668, 9619832, 27924024, 17202159, 29087512
- TP63: inferred by curator [DoRothEA, TFactS_via_DoRothea, TRED]; PMID 11238924, 18431400, 31340985, 22761861, 17202159
- LSR: chromatin immunoprecipitation assay, inferred by curator [GTRD, ReMap, TRED]; PMID 29126285, 27924024, 17202159
- EFEMP1: chromatin immunoprecipitation assay, inferred by curator [GTRD, ReMap, TRED]; PMID 29126285, 27924024, 17202159
- TOPORS: chromatin immunoprecipitation assay, inferred by curator [GTRD, ReMap, TRED]; PMID 29126285, 27924024, 17202159
- DEPDC1: chromatin immunoprecipitation assay, inferred by curator [GTRD, IntAct_via_DoRothEA, ReMap]; PMID 21741598, 29126285, 27924024, 24234451
- TERT: chromatin immunoprecipitation assay, inferred by curator [ReMap, TFactS_via_DoRothea, TRED, TRRUST]; PMID 29126285, 18754863, 22761861, 10778946, 17202159, 29087512
- TRIM26: chromatin immunoprecipitation assay, inferred by curator [GTRD, TRED]; PMID 27924024, 17202159
- HGF: chromatin immunoprecipitation assay, inferred by curator [DoRothEA, GTRD, ORegAnno, PAZAR]; PMID 18431400, 31340985, 26578589, 18971253, 27924024
- KLF10: chromatin immunoprecipitation assay, inferred by curator [GTRD, IntAct_via_DoRothEA, ReMap]; PMID 29126285, 20227041, 27924024, 24234451
- PTTG1: chromatin immunoprecipitation assay, inferred by curator [GTRD, TRED, TRRUST]; PMID 12355087, 27924024, 15016801, 17202159, 29087512
- NAIP: inferred by curator [TRED]; PMID 17202159
- HSPA1A: chromatin immunoprecipitation assay, inferred by curator [GTRD, TRED]; PMID 27924024, 17202159
- BCL2L1: chromatin immunoprecipitation assay, inferred by curator [GTRD, ORegAnno, PAZAR, ReMap, TRED, TRRUST]; PMID 29126285, 18172861, 26578589, 9000137, 18971253, 27924024 and 2 more
- P2RX2 (purinergic receptor P2X 2): chromatin immunoprecipitation assay, inferred by curator [GTRD, TRED]; PMID 27924024, 17202159
- TENT4A: chromatin immunoprecipitation assay, inferred by curator [GTRD, ORegAnno, PAZAR, ReMap, TRED]; PMID 29126285, 26578589, 18971253, 27924024, 17202159
- KAT5: chromatin immunoprecipitation assay, inferred by curator [GTRD, ReMap, TRED]; PMID 29126285, 27924024, 17202159
- MGMT (O-6-methylguanine-DNA methyltransferase): inferred by curator [TRED, TRRUST]; PMID 20525765, 17564708, 19846904, 17202159, 29087512
- HNF4A: chromatin immunoprecipitation assay, inferred by curator [GTRD, HTRI, TRRUST]; PMID 22900683, 16895524, 29087512, 27924024
- PRG3: inferred by curator [TRED, TRRUST]; PMID 17202159, 29087512, 12135761
- SCGB1D2: chromatin immunoprecipitation assay, inferred by curator [GTRD, ORegAnno, ReMap]; PMID 29126285, 15843459, 27924024, 26578589
- SLTM: chromatin immunoprecipitation assay, inferred by curator [GTRD, ReMap, TRRUST]; PMID 29087512, 29126285, 27924024, 21831840
- CCNK: chromatin immunoprecipitation assay, electrophoretic mobility shift assay, inferred by curator [DoRothEA, GTRD, HTRI, ORegAnno, PAZAR, ReMap]; PMID 29126285, 18431400, 31340985, 26578589, 11988847, 18971253 and 2 more
- KLK3: inferred by curator [TFactS_via_DoRothea, TRED]; PMID 17202159, 22761861, 11504717
- HIRA: chromatin immunoprecipitation assay, inferred by curator [GTRD, IntAct_via_DoRothEA, ReMap]; PMID 29126285, 20227041, 27924024, 24234451
- KIN: chromatin immunoprecipitation assay, inferred by curator [GTRD, ReMap, TRED]; PMID 29126285, 27924024, 17202159
- KLF2: chromatin immunoprecipitation assay, inferred by curator [GTRD, ReMap, TRRUST]; PMID 29087512, 29126285, 27924024, 23202365
- BAG1: chromatin immunoprecipitation assay, inferred by curator [GTRD, ReMap, TRED]; PMID 29126285, 27924024, 17202159
- LIG1: chromatin immunoprecipitation assay, inferred by curator [GTRD, IntAct_via_DoRothEA, ReMap, TRED]; PMID 29126285, 24234451, 20227041, 27924024, 17202159
- CSF1: chromatin immunoprecipitation assay, inferred by curator [GTRD, TRED]; PMID 27924024, 17202159
- SMPD2: chromatin immunoprecipitation assay, inferred by curator [GTRD, TRED]; PMID 27924024, 17202159
- BCL2L14: inferred by curator [DoRothEA, ORegAnno, PAZAR]; PMID 18431400, 31340985, 18971253, 26578589

Transcription factor: TP53 (tumor protein p53)
